cellular response to corticosteroid stimulus
Homo sapiens, Harmonizome dataset GO Biological Process Annotations

Any process that results in a change in state or activity of a cell (in terms of movement, secretion, enzyme production, gene expression, etc.) as a result of a corticosteroid hormone stimulus. A corticosteroid is a steroid hormone that is produced in the adrenal cortex. Corticosteroids are involved in a wide range of physiologic systems such as stress response, immune response and regulation of inflammation, carbohydrate metabolism, protein catabolism, blood electrolyte levels, and behavior. They include glucocorticoids and mineralocorticoids. (Gene Ontology, GO_0071384)

Link: http://amigo.geneontology.org/amigo/term/GO:0071384
Set type: biological process
Association: gene-biological process associations from curated gene annotations
Measurement: association by literature curation

Genes (39):
- TRIM63 (tripartite motif containing 63)
- STAR (steroidogenic acute regulatory protein)
- AQP1 (aquaporin 1 (Colton blood group))
- FLT3 (fms related receptor tyrosine kinase 3)
- UGT1A1 (UDP glucuronosyltransferase family 1 member A1)
- UCN2 (urocortin 2)
- EGFR (epidermal growth factor receptor)
- TFAP4 (transcription factor AP-4)
- CASP9 (caspase 9)
- ADCYAP1 (adenylate cyclase activating polypeptide 1)
- ARG1 (arginase 1)
- FBXO32 (F-box protein 32)
- SSTR3 (somatostatin receptor 3)
- CCL2 (C-C motif chemokine ligand 2)
- MYOD1 (myogenic differentiation 1)
- ANXA1 (annexin A1)
- AKR1C3 (aldo-keto reductase family 1 member C3)
- STC1 (stanniocalcin 1)
- AGTR2 (angiotensin II receptor type 2)
- KLF9 (KLF transcription factor 9)
- SSTR2 (somatostatin receptor 2)
- IL6 (interleukin 6)
- SERPINF1 (serpin family F member 1)
- ASS1 (argininosuccinate synthase 1)
- ACVR1 (activin A receptor type 1)
- SMYD3 (SET and MYND domain containing 3)
- SSTR5 (somatostatin receptor 5)
- REST (RE1 silencing transcription factor)
- CRH (corticotropin releasing hormone)
- ISL1 (ISL LIM homeobox 1)
- FECH (ferrochelatase)
- MSTN (myostatin)
- GPER1 (G protein-coupled estrogen receptor 1)
- SSTR4 (somatostatin receptor 4)
- UBE2L3 (ubiquitin conjugating enzyme E2 L3)
- PLAT (plasminogen activator, tissue type)
- TGFB1 (transforming growth factor beta 1)
- EDN1 (endothelin 1)
- HEY1 (hes related family bHLH transcription factor with YRPW motif 1)
